Organism: Homo sapiens
Source: HGNC gene groups

Members (83):
IGK, IGKC, IGKJ1, IGKJ2, IGKJ3, IGKJ4, IGKJ5, IGKV1-12, IGKV1-13, IGKV1-16, IGKV1-17, IGKV1-22, IGKV1-27, IGKV1-32, IGKV1-33, IGKV1-35, IGKV1-37, IGKV1-39, IGKV1-5, IGKV1-6, IGKV1-8, IGKV1-9, IGKV1D-12, IGKV1D-13, IGKV1D-16,
IGKV1D-17, IGKV1D-22, IGKV1D-27, IGKV1D-32, IGKV1D-33, IGKV1D-35, IGKV1D-37, IGKV1D-39, IGKV1D-42, IGKV1D-43, IGKV1D-8, IGKV2-10, IGKV2-14, IGKV2-18, IGKV2-19, IGKV2-23, IGKV2-24, IGKV2-26, IGKV2-28, IGKV2-29, IGKV2-30, IGKV2-36, IGKV2-38, IGKV2-4, IGKV2-40,
IGKV2D-10, IGKV2D-14, IGKV2D-18, IGKV2D-19, IGKV2D-23, IGKV2D-24, IGKV2D-26, IGKV2D-28, IGKV2D-29, IGKV2D-30, IGKV2D-36, IGKV2D-38, IGKV2D-40, IGKV3-11, IGKV3-15, IGKV3-20, IGKV3-25, IGKV3-31, IGKV3-34, IGKV3-7, IGKV3D-11, IGKV3D-15, IGKV3D-20, IGKV3D-25, IGKV3D-31,
IGKV3D-34, IGKV3D-7, IGKV4-1, IGKV5-2, IGKV6-21, IGKV6D-21, IGKV6D-41, IGKV7-3

Gene group: Immunoglobulin kappa locus at 2p11.2 (IGK)
The human IGK locus is at 2p11.2 and contains IGKV (variable) genes, IGKJ (joining) genes and one IGKC (constant) gene. Most individuals have two clusters of the IGKV genes resulting from a duplication. The clusters are designated as either proximal or distal to the IGKC gene. Genes from the distal cluster are denoted with a 'D' in the symbol while those without a 'D' are located in the proximal cluster. References: PMID:11549845, PMID:24600447.
Identifier: HGNC group 351
Parent terms: subgroup of Immunoglobulin kappa (IGK)
